Panel: Phagocyte Defects
Species: Homo sapiens
Database: PanelApp Australia gene panels (green: diagnostic grade; amber: borderline; red: low evidence)
Description: This panel contains genes associated with abnormalities in phagocyte number, function or both. Susceptibility to infection from phagocytic dysfunction ranges from mild, recurrent skin infections to overwhelming, fatal systemic infection. Affected individuals are more susceptible to bacterial and fungal infections but have a normal resistance to viral infections. Most are diagnosed in infancy due to the severity of the infection or the unusual presentation of the organism, but some are diagnosed in adulthood. Includes: - Congenital Neutropenias - Defects of Motility - Defects of Respiratory Burst - Other Non-Lymphoid Defects Updated with the 2024 International Union of Immunological Societies Inborn Errors of Immunity Committee classifications. This panel was originally developed for the Melbourne Genomics Immunology Flagship by Dr Vanessa Bryant (Walter and Eliza Hall Institute) and Dr Charlotte Slade (Royal Melbourne Hospital). This panel was merged with and replaces the Melbourne Genomics Immunology Flagship Neutrophil Defects gene panel (22/03/2021).
Parent terms: is a Immunological disorders

Genes on the panel (60):
- ACTB (actin beta): amber, (monoallelic; Baraitser-Winter syndrome 1, MIM# 243310)
- CCR2 (C-C motif chemokine receptor 2): green, (biallelic; Polycystic lung disease MIM#219600) PMID:38157855
- CEBPE (CCAAT enhancer binding protein epsilon): green, (biallelic; Specific granule deficiency, MIM# 245480) PMID:10359588 PMID:11313242
- CFTR (CF transmembrane conductance regulator): green, (biallelic; Cystic fibrosis, MIM#	219700)
- CLPB (ClpB family mitochondrial disaggregase): green, (both monoallelic and biallelic; 3-methylglutaconic aciduria, type VII, with cataracts, neurologic involvement and neutropaenia, MIM# 616271; Neutropenia, severe congenital, 9, autosomal domina) PMID:25597510 PMID:34140661
- COPZ1 (coat protein complex I subunit zeta 1): amber, (biallelic; Neutropenia, severe congenital, 12, autosomal recessive, MIM# 621439) PMID:39642330
- CSF2RA (colony stimulating factor 2 receptor subunit alpha): green, (biallelic; Surfactant metabolism dysfunction, pulmonary, 4 MIM#300770) PMID:18955567 PMID:18955570
- CSF2RB (colony stimulating factor 2 receptor subunit beta): green, (biallelic; Surfactant metabolism dysfunction, pulmonary, 5 MIM#614370) PMID:7568173 PMID:21075760
- CSF3 (colony stimulating factor 3): amber, (biallelic; autosomal recessive severe congenital neutropenia MONDO:0028226) PMID:42358053 PMID:37612131
- CSF3R (colony stimulating factor 3 receptor): green, (biallelic; Neutropaenia, severe congenital, 7, autosomal recessive, MIM# 617014) PMID:24753537 PMID:26324699
- CTSC (cathepsin C): green, (biallelic; Papillon-Lefevre syndrome, MIM# 245000) PMID:25244098
- CXCR2 (C-X-C motif chemokine receptor 2): green, (biallelic; WHIM syndrome 2	619407) PMID:24777453
- CXCR4 (C-X-C motif chemokine receptor 4): green, (monoallelic; WHIM syndrome 1, MIM# 193670) PMID:12692554 PMID:15536153
- CYBA (cytochrome b-245 alpha chain): green, (biallelic; Chronic granulomatous disease 4, autosomal recessive, MIM# 233690; MONDO:0009308) PMID:2770793
- CYBB (cytochrome b-245 beta chain): green, (x-linked; Chronic granulomatous disease, X-linked, MIM# 306400) PMID:2556453 PMID:1710153
- CYBC1 (cytochrome b-245 chaperone 1): green, (biallelic; Chronic granulomatous disease 5, autosomal recessive, MIM#	618935) PMID:30361506 PMID:30312704
- DBF4 (DBF4-CDC7 kinase regulatory subunit): red, (biallelic; severe congenital neutropenia MONDO:0018542) PMID:36841265
- DNAJC21 (DnaJ heat shock protein family (Hsp40) member C21): green, (biallelic; Bone marrow failure syndrome 3, MIM#	617052; Short stature) PMID:29700810 PMID:28062395
- EFL1 (elongation factor like GTPase 1): green, (biallelic; Shwachman-Diamond syndrome 2, MIM#	617941) PMID:28331068 PMID:31151987
- ELANE (elastase, neutrophil expressed): green, (monoallelic; Neutropaenia, severe congenital 1, autosomal dominant, MIM# 202700; Neutropaenia, cyclic, MIM# 162800) PMID:10581030 PMID:11001877
- FERMT3 (FERM domain containing kindlin 3): green, (biallelic; Leukocyte adhesion deficiency, type III, MIM# 612840) PMID:19234460 PMID:19064721
- FPR1 (formyl peptide receptor 1): red, (unknown; Periodontitis) PMID:29105764 PMID:28371599
- G6PC3 (glucose-6-phosphatase catalytic subunit 3): green, (biallelic; Neutropaenia, severe congenital 4, autosomal recessive, MIM# 612541; MONDO:0012930) PMID:19118303 PMID:20799326
- G6PD (glucose-6-phosphate dehydrogenase): green, (x-linked; Hemolytic anemia, G6PD deficient (favism), MIM#	300908)
- GATA2 (GATA binding protein 2): green, (monoallelic; Emberger syndrome, MIM# 614038) PMID:26710799
- GFI1 (growth factor independent 1 transcriptional repressor): green, (monoallelic; Neutropaenia, severe congenital 2, autosomal dominant, MIM# 613107) PMID:12778173 PMID:20560965
- HAX1 (HCLS1 associated protein X-1): green, (biallelic; Neutropaenia, severe congenital 3, autosomal recessive, MIM# 610738; Kostmann syndrome MONDO:0012548) PMID:17187068 PMID:18611981
- HYOU1 (hypoxia up-regulated 1): green, (biallelic; Immunodeficiency 59 and hypoglycemia, MIM#	233600) PMID:27913302 PMID:35822684
- ITGB2 (integrin subunit beta 2): green, (biallelic; Leukocyte adhesion deficiency, MIM# 116920) PMID:1968911 PMID:1694220
- JAGN1 (jagunal vesicle mediated transporter 1): green, (biallelic; Neutropaenia, severe congenital, 6, autosomal recessive, MIM# 616022) PMID:25129144
- LAMTOR2 (late endosomal/lysosomal adaptor, MAPK and MTOR activator 2): amber, (biallelic; Immunodeficiency due to defect in MAPBP-interacting protein, MIM# 610798) PMID:17195838 PMID:24092934
- MMD2 (monocyte to macrophage differentiation associated 2): amber, (monoallelic; Periodontitis, MONDO:0005076, MMD2-related) PMID:40663042
- MPEG1 (macrophage expressed 1): green, (monoallelic; Immunodeficiency 77, MIM# 619223) PMID:33224153 PMID:33692780
- MPO (myeloperoxidase): amber, (biallelic; myeloperoxidase deficiency MONDO:0009694) PMID:7904599 PMID:39087142
- MRTFA (myocardin related transcription factor A): green, (biallelic; Inborn error of immunity, MONDO:0003778, MKL1-related) PMID:32128589 PMID:26224645
- MSN (moesin): green, (x-linked; Immunodeficiency 50, MIM# 300988) PMID:27405666
- NCF1 (neutrophil cytosolic factor 1): green, (biallelic; Chronic granulomatous disease 1, autosomal recessive, MIM# 233700) PMID:2011585 PMID:11133775
- NCF2 (neutrophil cytosolic factor 2): green, (biallelic; Chronic granulomatous disease 2, autosomal recessive, MIM# 233710) PMID:7795241 PMID:10498624
- NCF4 (neutrophil cytosolic factor 4): green, (biallelic; Granulomatous disease, chronic, autosomal recessive, cytochrome b-positive, type III MIM#613960) PMID:19692703 PMID:16880254
- OTULIN (OTU deubiquitinase with linear linkage specificity): green, (monoallelic; Immunodeficiency 107, susceptibility to invasive staphylococcus aureus infection, MIM# 619986) PMID:35587511
- RAC2 (Rac family small GTPase 2): green, (biallelic; Neutrophil immunodeficiency syndrome, MIM# 608203; Common variable immunodeficiency) PMID:25512081
- SBDS (SBDS ribosome maturation factor): green, (biallelic; Shwachman-Diamond syndrome, MIM# 260400)
- SEC61A1 (SEC61 translocon subunit alpha 1): green, (monoallelic; Hyperuricemic nephropathy, familial juvenile, 4, MIM# 617056; Neutropenia, severe congenital, 11, autosomal dominant, MIM# 620674) PMID:27392076 PMID:32325141
- SENP7 (SUMO specific peptidase 7): green, (biallelic; Arthrogryposis multiplex congenita, MONDO:0015168, SENP7-related) PMID:38972567
- SEPTIN6 (septin 6): amber, (x-linked; Inborn error of immunity, MONDO:0003778, SEPTIN6-related) PMID:42088107 PMID:34677878
- SLC35C1 (solute carrier family 35 member C1): green, (biallelic; Congenital disorder of glycosylation, type IIc, MIM# 266265, MONDO:0009953) PMID:11326279 PMID:12116250
- SLC37A4 (solute carrier family 37 member 4): green, (biallelic; Glycogen storage disease Ib, MIM# 232220)
- SMARCD2 (SWI/SNF related BAF chromatin remodeling complex subunit D2): green, (biallelic; Specific granule deficiency 2, MIM#	617475; Neutropaenia) PMID:28369036 PMID:28369034
- SRP19 (signal recognition particle 19): amber, (biallelic; Neutropenia, MONDO:0001475, SRP19-related)
- SRP54 (signal recognition particle 54): green, (monoallelic; Neutropenia, severe congenital, 8, autosomal dominant, MIM#	618752) PMID:29914977 PMID:28972538
- SRP68 (signal recognition particle 68): amber, (biallelic; Neutropenia, severe congenital, 10, autosomal recessive, MIM# 	620534) PMID:32273475
- SRPRA (SRP receptor subunit alpha): amber, (monoallelic; Schwachman-Diamond syndrome MONDO:0009833, SRPA-related)
- TAFAZZIN (tafazzin, phospholipid-lysophospholipid transacylase): green, (x-linked; Barth syndrome, MIM# 302060)
- TCIRG1 (T cell immune regulator 1, ATPase H+ transporting V0 subunit a3): green, (monoallelic; severe congenital neutropenia, MONDO:0018542) PMID:24753205 PMID:35573728
- USB1 (U6 snRNA biogenesis phosphodiesterase 1): green, (biallelic; Poikiloderma with neutropaenia, MIM# 604173; MONDO:0011405) PMID:25044170 PMID:27612988
- VPS13B (vacuolar protein sorting 13 homolog B): green, (biallelic; Cohen syndrome, MIM# 216550)
- VPS45 (vacuolar protein sorting 45 homolog): green, (biallelic; Neutropaenia, severe congenital, 5, autosomal recessive, MIM# 615285) PMID:23738510 PMID:23599270
- WAS (WASP actin nucleation promoting factor): green, (x-linked; Neutropaenia, severe congenital, X-linked, MIM# 300299) PMID:11242115 PMID:16804117
- WDR1 (WD repeat domain 1): green, (biallelic; Periodic fever, immunodeficiency, and thrombocytopenia syndrome, MIM#150550; Neutropaenia) PMID:27994071 PMID:27557945
- WIPF1 (WAS/WASL interacting protein family member 1): amber, (biallelic; Wiskott-Aldrich syndrome 2, MIM# 614493) PMID:17312144 PMID:17890224
